RNASET2-deficient cystic leukoencephalopathy
Danio rerio, Alliance of Genome Resources disease annotations

A leukodystrophy that is characterized by non-progressive leukoencephalopathy, bilateral cysts in the anterior part of the temporal lobe, cerebral white matter anomalies and severe psychomotor impairment.

Identifier: DOID:0081007
Synonyms: Cystic Leukoencephalopathy; Cystic Leukoencephalopathy without Megalencephaly; infantile-onset RNASET2 deficient cystic leukoencephalopathy; LEUKOENCEPHALOPATHY, CYSTIC, WITHOUT MEGALENCEPHALY; RNASET2-RELATED CONDITION
Parent terms: is a autosomal recessive disease; is a leukodystrophy; is a Leukoencephalopathies; is a Cysts
Evidence codes: IEA electronic annotation; TAS traceable author statement

Associated genes (1):
- rnaset2 (ribonuclease T2): implicated, TAS (sa138) PMID:32295832; TAS (sh532) PMID:32212285 | implicated via orthology, IEA based on RNASET2 (Hsa)
